# bullous skin disease

Organism: Homo sapiens
Source: Harmonizome dataset DISEASES Text-mining Gene-Disease Association Evidence Scores
Set type: disease
Association: gene-disease associations from automated text-mining of biomedical literature
Measurement: association by text-mining

An autoimmune disease of skin and connective tissue that is characterized by blisters filled with a watery fluid, located_in skin. The disease is associated with the amount of gluten ingested. (Human Disease Ontology, DOID_8502)

Genes (221):
COL17A1, CD79A, DSG3, COL7A1, DSG1, DST, DSP, PPL, DSC1, EVPL, ITGA6, DSC3, MACF1, FN1, SRRM1, A2ML1, ITGB4, HLA-DRB1, TGM2, TGM3, LAMA3, LAMC2, CGREF1, TMIGD2, LAMB2,
TPSB2, KRT3, NID1, IVL, C3, FLG, LAMB3, HLA-C, CD4, DSC2, PLG, IL5, FRMD4B, HSPG2, TNFRSF1B, MMP9, SYNE3, NCKIPSD, CFP, HLA-DQB3, RNASE3, CCL26, HOXC8, CD44, KRT13,
GALNT6, LAMC1, LAMB4, TPSAB1, BHLHE23, ELANE, HLA-DQB1, PITPNB, C5AR1, PLAU, CDSN, LPP, MED10, IL1A, TGM6, IL2RA, KRT14, HLA-DQA1, DHODH, TNF, TGFB1, CD200, CXCL8, HLA-DPB1, MMP10,
RAB12, CCL17, SELE, COL4A3, GSTA3, GSTA2, GSTA4, MMP3, GSTA1, TNFSF13B, CMA1, SEC23A, KIF27, PLEC, BCKDHB, FCER2, F8, BASP1, MMP7, ICAM1, FCGR2B, C4A, FCGRT, KRT4, KITLG,
DHX15, ITGA3, SERPINH1, PRLH, PKP3, HAND2, GALNT1, MPO, MUC16, TRAC, DGAT2L6, ITGB2, IL13, NISCH, ADAM9, F3, GOSR2, AHNAK, HSD11B1, FOXP3, CD40, CCL13, CERT1, TPMT, PA2G4,
MMP1, FRK, MIF, PTGER3, SEBOX, IGKV1D-42, IL4I1, WARS1, VCL, ADAM19, CCL11, IL2, LAMA5, PPP2R1B, CTSG, HDAC4, ALB, TIMP1, CCL18, HLA-DRB4, CD40LG, NID2, SERPINF2, HLA-A, CTBS,
GPR135, LIM2, MMP12, LORICRIN, TRAF5, MYO9B, LCT, JUP, IL1B, CFH, DPP4, FSTL1, HP, HPR, COL4A2, CMKLR1, PEG3, GLS2, PTH, KERA, B4GALNT1, MUC7, COL4A6, MED28, MUC5B,
CBLIF, RPS6, PTGER4, HECA, FUT2, COL4A4, COL4A1, PTGFR, PRTN3, IFNG, IFI16, P2RY2, GAST, GNG8, HLA-B, TNFRSF21, CD8A, LUM, IL10, HYLS1, TSPO, LAG3, TLR5, SH3BP5, PRODH,
ALPI, CD68, TIMP2, LAX1, TGM1, LAD1, SLC17A5, PCDH8, GPHA2, PSAT1, F2, LTF, IGH, CD22, CKAP5, CD1B, CFB, DCXR, ZNF436, ITGAE, SIX1
